Organism: Homo sapiens
Source: Harmonizome dataset GeneSigDB Published Gene Signatures
Set type: PubMedID
Association: gene-PubMedID associations by PubMedID of publication reporting gene signature
Measurement: association by data aggregation

Genes (24):
YWHAZ, OGA, DPT, IFI30, EFEMP1, TIMM13, RAPH1, ITIH5, CAV1, PTPN6, WFDC2, FABP5, CAPG, S100A9, ILK, ADRA2A, ECHDC2, PIGR, SFRP1, IGFBP4, CCDC3, ELF3, CRYAB, RAB5C

Gene set: 15586368-Table1
Study: PMID:15586368
Link: http://genesigdb.org/genesigdb/signaturedetail.jsp?signatureId=15586368-Table1
